# CTBP1-AS

Organism: Homo sapiens
Source: Enrichr library lncHUB lncRNA Co-Expression
Set type: genes whose expression correlates most with the named gene across public RNA-seq samples
Resource: https://amp.pharm.mssm.edu/lnchub/

Genes (100):
- ZNF513 (zinc finger protein 513)
- ZBTB17 (zinc finger and BTB domain containing 17)
- STK25 (serine/threonine kinase 25)
- ZNF837 (zinc finger protein 837)
- FAAP100 (FA core complex associated protein 100)
- SPPL2B (signal peptide peptidase like 2B)
- SIRT6 (sirtuin 6)
- IDH3G (isocitrate dehydrogenase (NAD(+)) 3 non-catalytic subunit gamma)
- CXXC1 (CXXC finger protein 1)
- SCAND1 (SCAN domain containing 1)
- MRPS26 (mitochondrial ribosomal protein S26)
- BTBD2 (BTB domain containing 2)
- SCAF1 (SR-related CTD associated factor 1)
- DHX30 (DExH-box helicase 30)
- NELFA (negative elongation factor complex member A)
- ZNF668 (zinc finger protein 668)
- TRPT1 (tRNA phosphotransferase 1)
- SH2B1 (SH2B adaptor protein 1)
- EXD3 (exonuclease 3'-5' domain containing 3)
- DXO (decapping exoribonuclease)
- MAP2K2 (mitogen-activated protein kinase kinase 2)
- TRAPPC12 (trafficking protein particle complex subunit 12)
- ABHD17A (abhydrolase domain containing 17A, depalmitoylase)
- NUBP2 (NUBP iron-sulfur cluster assembly factor 2, cytosolic)
- MBD3 (methyl-CpG binding domain protein 3)
- EME2 (essential meiotic structure-specific endonuclease subunit 2)
- ABHD16B (abhydrolase domain containing 16B)
- B3GAT3 (beta-1,3-glucuronyltransferase 3)
- TNIP2 (TNFAIP3 interacting protein 2)
- FKBP8 (FKBP prolyl isomerase 8)
- INO80B-WBP1 (INO80B-WBP1 readthrough (NMD candidate))
- GPR137 (G protein-coupled receptor 137)
- SLC75A1 (solute carrier family 75 member 1)
- ANAPC2 (anaphase promoting complex subunit 2)
- ING5 (inhibitor of growth family member 5)
- ZNF414 (zinc finger protein 414)
- NDUFS7 (NADH:ubiquinone oxidoreductase core subunit S7)
- TMEM129 (transmembrane protein 129, E3 ubiquitin ligase)
- MLST8 (MTOR associated protein MLST8)
- SGTA (small glutamine rich tetratricopeptide repeat co-chaperone alpha)
- QTRT1 (queuine tRNA-ribosyltransferase catalytic subunit 1)
- D2HGDH (D-2-hydroxyglutarate dehydrogenase)
- DGKQ (diacylglycerol kinase theta)
- GAK (cyclin G associated kinase)
- ATG4B (autophagy related 4B cysteine peptidase)
- RNF208 (ring finger protein 208)
- TMEM222 (transmembrane protein 222)
- BRAT1 (BRCA1 associated ATM activator 1)
- MED16 (mediator complex subunit 16)
- IDUA (alpha-L-iduronidase)
- INTS11 (integrator complex subunit 11)
- PCGF3 (polycomb group ring finger 3)
- MAEA (macrophage erythroblast attacher, E3 ubiquitin ligase)
- ZNF76 (zinc finger protein 76)
- RBM10 (RNA binding motif protein 10)
- VPS51 (VPS51 subunit of GARP complex)
- RHOT2 (ras homolog family member T2)
- LRRC24 (leucine rich repeat containing 24)
- GPS1 (G protein pathway suppressor 1)
- TAF6L (TATA-box binding protein associated factor 6 like)
- TELO2 (telomere maintenance 2)
- NPRL3 (NPR3 like, GATOR1 complex subunit)
- TMEM259 (transmembrane protein 259)
- GTPBP6 (GTP binding protein 6)
- FAM193A (family with sequence similarity 193 member A)
- CCDC124 (coiled-coil domain containing 124)
- PNKP (polynucleotide kinase 3'-phosphatase)
- SPSB3 (splA/ryanodine receptor domain and SOCS box containing 3)
- CACTIN (cactin, spliceosome C complex subunit)
- ZNF653 (zinc finger protein 653)
- GMPPB (GDP-mannose pyrophosphorylase B)
- B4GALT7 (beta-1,4-galactosyltransferase 7)
- CTBP1 (C-terminal binding protein 1)
- MXD4 (MAX dimerization protein 4)
- RHBDD3 (rhomboid domain containing 3)
- SUGP1 (SURP and G-patch domain containing 1)
- ZNF213 (zinc finger protein 213)
- BLOC1S4 (biogenesis of lysosomal organelles complex 1 subunit 4)
- RABL6 (RAB, member RAS oncogene family like 6)
- HEXD (hexosaminidase D)
- WDR24 (WD repeat domain 24)
- RAB11B (RAB11B, member RAS oncogene family)
- TMEM175 (transmembrane protein 175)
- BRF1 (BRF1 general transcription factor IIIB subunit)
- SPHK2 (sphingosine kinase 2)
- PEX14 (peroxisomal biogenesis factor 14)
- E4F1 (E4F transcription factor 1)
- ZNF205 (zinc finger protein 205)
- COPE (coat protein complex I subunit epsilon)
- STK11 (serine/threonine kinase 11)
- WDR18 (WD repeat domain 18)
- DVL1 (dishevelled segment polarity protein 1)
- TRMT2A (tRNA methyltransferase 2A)
- NDUFAF3 (NADH:ubiquinone oxidoreductase complex assembly factor 3)
- ZBTB12 (zinc finger and BTB domain containing 12)
- NAA60 (N-alpha-acetyltransferase 60, NatF catalytic subunit)
- TRAPPC5 (trafficking protein particle complex subunit 5)
- PTOV1 (PTOV1 extended AT-hook containing adaptor protein)
- HGS (hepatocyte growth factor-regulated tyrosine kinase substrate)
- MIB2 (MIB E3 ubiquitin protein ligase 2)
